Organism: Homo sapiens
Source: CellMarker 2.0
Tissue: Peripheral blood
Condition: normal

Marker genes (6):
- CD3E (CD3 epsilon subunit of T-cell receptor complex): experiment (PMID 34324441)
- GZMH (granzyme H): experiment (PMID 34324441)
- CCL5 (C-C motif chemokine ligand 5): experiment (PMID 34324441)
- NKG7 (natural killer cell granule protein 7): experiment (PMID 34324441)
- CD8A (CD8 subunit alpha): experiment (PMID 34324441)
- GZMB (granzyme B): experiment (PMID 34324441)

Cell type: Activated CD8+ T cell, Peripheral blood
Cell Ontology: CL:0000625
Papers: The effect of low-dose IL-2 and Treg adoptive cell therapy in patients with type 1 diabetes. JCI insight 2021 (PMID 34324441)
